GO term: endomembrane system
Species: Drosophila melanogaster
Database: Gene Ontology annotations
Description: A collection of membranous structures involved in transport within the cell. The main components of the endomembrane system are endoplasmic reticulum, Golgi bodies, vesicles, cell membrane and nuclear envelope. Members of the endomembrane system pass materials through each other or though the use of vesicles.
Identifier: GO:0012505
Parent terms: is a cellular anatomical structure
Child terms with annotated genes: nuclear envelope (170); endosome (323); endoplasmic reticulum (794); Golgi apparatus (453); clathrin-coated pit (14); transport vesicle (114); secretory granule (29); retromer complex (8); nuclear outer membrane-endoplasmic reticulum membrane network (536); omegasome (3)
Aspect: cellular component
Further genes annotated only to more specific terms: 1306
Evidence codes: EXP inferred from experiment; HDA high-throughput direct assay; IBA biological aspect of ancestor; IDA direct assay; IEA electronic annotation; ISS sequence or structural similarity; NAS non-traceable author statement

Genes annotated directly (174):
- Agpat3: is active in, IBA | located in, HDA PMID:19317464
- Aladin: located in, HDA PMID:19317464
- Alg2: is active in, IBA | located in, HDA PMID:19317464
- Alg9: located in, HDA PMID:19317464
- alpha-Man-Ia: located in, HDA PMID:19317464; IEA
- alpha-Man-IIb: located in, HDA PMID:19317464
- alt: located in, HDA PMID:19317464
- Ankle2: located in, HDA PMID:19317464
- AnxB9 (Annexin B9): located in, IDA PMID:21878499
- Asph: located in, HDA PMID:19317464
- atl: located in, HDA PMID:19317464
- bai: located in, HDA PMID:19317464
- boca: located in, HDA PMID:19317464
- CaBP1: located in, HDA PMID:19317464
- Calr (Calreticulin): located in, HDA PMID:19317464
- cer (crammer): located in, HDA PMID:19317464
- CG10616: located in, HDA PMID:19317464
- CG11200: located in, HDA PMID:19317464
- CG11790 (uncharacterized protein): located in, HDA PMID:19317464
- CG11999: located in, HDA PMID:19317464
- CG12945: located in, HDA PMID:19317464
- CG1309: located in, HDA PMID:19317464
- CG1371: located in, HDA PMID:19317464
- CG13887 (uncharacterized protein): located in, HDA PMID:19317464
- CG14715: located in, HDA PMID:19317464
- CG15743: is active in, IBA | located in, HDA PMID:19317464
- CG17593: located in, HDA PMID:19317464
- CG2852: located in, HDA PMID:19317464
- CG2915: located in, HDA PMID:19317464
- CG30291: is active in, IBA | located in, HDA PMID:19317464
- CG3061: located in, HDA PMID:19317464
- CG32069: located in, HDA PMID:19317464
- CG33303: located in, HDA PMID:19317464
- CG33523: is active in, IBA | located in, HDA PMID:19317464
- CG3702: is active in, IBA | located in, HDA PMID:19317464
- CG4332: is active in, IBA | located in, HDA PMID:19317464
- CG43783: located in, HDA PMID:19317464
- CG4972: located in, HDA PMID:19317464
- CG5196: located in, HDA PMID:19317464
- CG5382: located in, HDA PMID:19317464
- CG5510: located in, HDA PMID:19317464; IEA
- CG5554: is active in, IBA | located in, HDA PMID:19317464
- CG5946: located in, HDA PMID:19317464
- CG6230: located in, HDA PMID:19317464
- CG6550: located in, HDA PMID:19317464
- CG6766: located in, HDA PMID:19317464
- CG7071: is active in, IBA | located in, HDA PMID:19317464
- CG7484: located in, HDA PMID:19317464
- CG7556 (uncharacterized protein): is active in, IBA | located in, HDA PMID:19317464; IEA
- CG7872: located in, HDA PMID:19317464
- CG8042 (uncharacterized protein): located in, HDA PMID:19317464
- CG8306: located in, HDA PMID:19317464
- CG8460: is active in, IBA | located in, HDA PMID:19317464
- CG8507: is active in, IBA | located in, HDA PMID:19317464
- CG8839: located in, HDA PMID:19317464
- CG9175: located in, HDA PMID:19317464
- CG9257: located in, HDA PMID:19317464
- CG9302: located in, HDA PMID:19317464
- CHOp24: located in, HDA PMID:19317464
- CNPYb: located in, HDA PMID:19317464
- Cnx99A: located in, HDA PMID:19317464
- Cpr: located in, HDA PMID:19317464
- crok: located in, EXP PMID:20570942; IEA
- Cyp4e2: located in, HDA PMID:19317464
- Cyp6a8: located in, HDA PMID:19317464
- Cyt-b5: located in, HDA PMID:19317464
- Dad1: located in, HDA PMID:19317464
- Dmtn: is active in, IBA | located in, HDA PMID:19317464
- Dpck (Dephospho-CoA kinase): located in, HDA PMID:19317464
- Duox: located in, HDA PMID:19317464
- eca (eclair): located in, HDA PMID:19317464
- EMC1: located in, HDA PMID:19317464
- EMC3: located in, HDA PMID:19317464
- EMC4: located in, HDA PMID:19317464
- EMC7: located in, HDA PMID:19317464
- EMC8-9: located in, HDA PMID:19317464
- ergic53: located in, HDA PMID:19317464; IEA
- ERp44 (Endoplasmic reticulum protein 44): located in, HDA PMID:19317464
- ERp60: located in, HDA PMID:19317464
- Fatp1: located in, HDA PMID:19317464
- Fer2LCH: located in, HDA PMID:19317464
- Fkbp14: located in, HDA PMID:19317464
- GAA1: located in, HDA PMID:19317464
- gbb: located in, HDA PMID:19317464
- GCS1: located in, HDA PMID:19317464
- GCS2alpha (Glucosidase 2 alpha subunit): located in, HDA PMID:19317464
- GCS2beta: located in, HDA PMID:19317464
- Glg1: located in, HDA PMID:19317464
- Gp93: located in, HDA PMID:19317464
- Gpat4: located in, HDA PMID:19317464
- Grp170 (Grp170 co-chaperone): located in, HDA PMID:19317464
- Gtpx: located in, HDA PMID:19317464
- Hmu: located in, HDA PMID:19317464
- Ho: located in, HDA PMID:19317464
- Hsc70-3: located in, HDA PMID:19317464
- Jwa: located in, HDA PMID:19317464
- Kr-h2: located in, HDA PMID:19317464
- l(1)G0320: located in, HDA PMID:19317464
- lace (lace): located in, HDA PMID:19317464
- Lnpk: located in, HDA PMID:19317464
- Madm: is active in, IBA | located in, ISS
- MAN1: located in, HDA PMID:19317464
- Manf: located in, HDA PMID:19317464
- MSBP: is active in, IBA | located in, HDA PMID:19317464
- Mtp: located in, HDA PMID:19317464
- Ndc1: located in, HDA PMID:19317464
- NUCB1: located in, HDA PMID:19317464; IEA
- nwk: located in, EXP PMID:14980202; EXP PMID:21464232; EXP PMID:26686642; EXP PMID:29568072; 1 more
- Obp99a: located in, HDA PMID:19317464
- Osi6: located in, HDA PMID:19317464
- Ost48: located in, HDA PMID:19317464
- OstDelta: located in, HDA PMID:19317464
- Ostgamma (Oligosaccharide transferase gamma subunit): located in, HDA PMID:19317464
- Ote: located in, HDA PMID:19317464
- P58IPK: located in, HDA PMID:19317464
- Pdi: located in, HDA PMID:19317464
- Pgant5: located in, HDA PMID:19317464
- Pgant7 (Polypeptide N-Acetylgalactosaminyltransferase 7): located in, HDA PMID:19317464
- PH4alphaEFB: located in, HDA PMID:19317464
- PIG-S (Phosphatidylinositol glycan anchor biosynthesis class S): located in, HDA PMID:19317464
- prtp: located in, HDA PMID:19317464
- Prx4: located in, HDA PMID:19317464
- Pss: located in, HDA PMID:19317464
- Rdh1: located in, HDA PMID:19317464
- ReepB: located in, HDA PMID:19317464
- Rheb: located in, ISS; IEA
- Rtnl1: located in, HDA PMID:19317464
- rumi: is active in, IBA | located in, HDA PMID:19317464
- Sac1: located in, HDA PMID:19317464
- Sc2 (Sc2): located in, HDA PMID:19317464
- scf: located in, HDA PMID:19317464
- Sec61alpha: located in, HDA PMID:19317464
- Sec61beta: located in, HDA PMID:19317464
- sel: located in, HDA PMID:19317464
- SelT: located in, HDA PMID:19317464
- Sema2a: located in, HDA PMID:19317464
- SERCA: located in, HDA PMID:19317464
- Sil1: located in, HDA PMID:19317464
- Snx1: located in, NAS PMID:26172538
- Snx3 (Sorting nexin 3): located in, NAS PMID:26172538
- Snx6: located in, NAS PMID:26172538; IEA
- Spase25: located in, HDA PMID:19317464
- SPoCk: located in, HDA PMID:19317464; IEA
- SrpRalpha: located in, HDA PMID:19317464
- SrpRbeta: located in, HDA PMID:19317464
- SsRbeta: located in, HDA PMID:19317464
- Stim (Stromal interaction molecule): located in, HDA PMID:19317464; IEA
- Stt3A: located in, HDA PMID:19317464
- Stt3B: located in, HDA PMID:19317464
- sturkopf: located in, HDA PMID:19317464
- Surf4: located in, HDA PMID:19317464
- svr: located in, HDA PMID:19317464
- Syx5: is active in, IBA | located in, HDA PMID:19317464
- Tango1: located in, HDA PMID:19317464
- Tapdelta: is active in, IBA | located in, HDA PMID:19317464
- TM9SF4: located in, HDA PMID:19317464
- Tmem131: located in, HDA PMID:19317464
- Tmem214: located in, HDA PMID:19317464
- Trp1: located in, HDA PMID:19317464
- twr: located in, HDA PMID:19317464
- Ufl1: located in, HDA PMID:19317464
- Ufsp2: located in, HDA PMID:19317464
- Uggt: located in, HDA PMID:19317464
- Ugt302C1: located in, HDA PMID:19317464
- Ugt35D1: located in, HDA PMID:19317464
- Use1 (Unconventional SNARE in the ER 1): located in, HDA PMID:19317464
- Vap33: located in, HDA PMID:19317464
- Vps26: located in, NAS PMID:26172538
- Vps29: located in, NAS PMID:26172538
- Vps35: located in, NAS PMID:26172538
- wbl: located in, HDA PMID:19317464
- whd: located in, HDA PMID:19317464
- wls: is active in, IBA | located in, HDA PMID:19317464
- zda: is active in, IBA | located in, HDA PMID:19317464

Genes annotated directly: located in, IEA (121):
- Amph (Amphiphysin)
- AP-1-2beta (Adaptor Protein complex 1/2, beta subunit)
- AP-1gamma (Adaptor Protein complex 1, gamma subunit)
- AP-2sigma (Adaptor Protein complex 2, sigma subunit)
- app (approximated)
- Atg8a (Autophagy-related 8a)
- Atg8b (Autophagy-related 8b)
- Bet1 (Blocked early in transport 1)
- Cdk5alpha (Cdk5 activator-like protein)
- CG11601 (uncharacterized protein)
- CG11737 (uncharacterized protein)
- CG12929 (uncharacterized protein)
- CG13999 (uncharacterized protein)
- CG14511 (uncharacterized protein)
- CG14621 (uncharacterized protein)
- CG14767 (uncharacterized protein)
- CG15740 (uncharacterized protein)
- CG31259 (uncharacterized protein)
- CG31454 (uncharacterized protein)
- CG31678 (uncharacterized protein)
- CG31729 (uncharacterized protein)
- CG32576 (uncharacterized protein)
- CG32847 (uncharacterized protein)
- CG33061 (uncharacterized protein)
- CG33096 (uncharacterized protein)
- CG33298 (uncharacterized protein)
- CG33635 (uncharacterized protein)
- CG34308 (uncharacterized protein)
- CG3625 (uncharacterized protein)
- CG3632 (uncharacterized protein)
- CG4025 (uncharacterized protein)
- CG42322 (uncharacterized protein)
- CG4239 (uncharacterized protein)
- CG42495 (uncharacterized protein)
- CG4293 (uncharacterized protein)
- CG4301 (uncharacterized protein)
- CG4880 (uncharacterized protein)
- CG5104 (uncharacterized protein)
- CG5281 (uncharacterized protein)
- CG5342 (uncharacterized protein)
- CG5608 (uncharacterized protein)
- CG6149 (uncharacterized protein)
- CG6553 (uncharacterized protein)
- CG7011 (uncharacterized protein)
- CG8141 (uncharacterized protein)
- CG8195 (uncharacterized protein)
- CG9109 (uncharacterized protein)
- CG9981 (uncharacterized protein)
- Cln3 (Cln3)
- Cln7 (Cln7)
- Cyp313b1 (Cytochrome P450 313b1)
- Dhc64C (Dynein heavy chain 64C)
- Dpp10 (Dipeptidyl peptidase 10)
- Efr (ER GDP-fucose transporter)
- EMC5 (ER membrane protein complex subunit 5)
- fab1 (fab1 kinase)
- FIG4 (FIG4 phosphoinositide 5-phosphatase)
- g (garnet)
- GC (gamma-glutamyl carboxylase)
- GCC88 (GRIP and coiled-coil domain containing 88 kDa)
- Gnptab (N-acetylglucosamine-1-phosphate transferase subunits alpha and beta)
- gzl (godzilla E3 ubiquitin protein ligase)
- heix (heixuedian)
- hop (hopscotch)
- Hs3st-B (Heparan sulfate 3-O sulfotransferase-B)
- Hsc70-1 (Heat shock protein 70 cognate 1)
- Hsepi (Heparan sulfate C5-epimerase)
- ICA69 (Islet cell autoantigen 69 kDa)
- jp (junctophilin)
- l(2)gl (lethal (2) giant larvae)
- Lerp (lysosomal enzyme receptor protein)
- LpR1 (Lipophorin receptor 1)
- LpR2 (Lipophorin receptor 2)
- lqfR (liquid facets-Related)
- LRP1 (LDL receptor protein 1)
- meigo (medial glomeruli)
- Membrin (membrin)
- modSP (modular serine protease)
- mtd (mustard)
- mtm (myotubularin)
- Mtmr6 (Myotubularin related protein 6)
- N (Notch)
- nac (neuronally altered carbohydrate)
- Ndfip (Nedd4 family interacting protein)
- Npc1a (Niemann-Pick type C-1a)
- Pld (Phospholipase D)
- Ptp61F (Protein tyrosine phosphatase 61F)
- Rab10 (Rab10)
- Rab26 (Rab26)
- Rab27 (Rab27)
- Rab8 (Rab8)
- RagA-B (Ras-related GTP binding A/B)
- Rap1 (Rap1 GTPase)
- Rap2l (Ras-associated protein 2-like)
- Ric (Ras-related protein interacting with calmodulin)
- Rok (Rho kinase)
- S2P (site-2 protease)
- Sec22 (Secretory 22)
- shrb (shrub)
- Sk1 (Sphingosine kinase 1)
- Sk2 (Sphingosine kinase 2)
- Snx27 (Sorting nexin 27)
- sordd1 (suppression of retinal degeneration disease 1 upon overexpression 1)
- sordd2 (suppression of retinal degeneration disease 1 upon overexpression 2)
- spict (spichthyin)
- SppL (Signal peptide peptidase-like)
- Syn1 (Syntrophin-like 1)
- Syx18 (Syntaxin 18)
- Tmem18 (Transmembrane protein 18)
- Torsin (torsin)
- trol (terribly reduced optic lobes)
- Ugalt (UDP-galactose transporter)
- VhaM9.7-a (Vacuolar H[+] ATPase M9.7 subunit a)
- VhaM9.7-b (Vacuolar H[+] ATPase M9.7 subunit b)
- VhaM9.7-c (Vacuolar H[+] ATPase M9.7 subunit c)
- VhaM9.7-d (Vacuolar H[+] ATPase M9.7 subunit d)
- Vps45 (Vacuolar protein sorting 45)
- Vti1a (Vesicle transport through interaction with t-SNAREs 1a)
- Yip1d1 (Yip1 domain-containing 1)
- yl (yolkless)
- Zip102B (Zinc/iron regulated transporter-related protein 102B)

Genes annotated directly: is active in, IBA (32):
- Agpat4 (1-Acylglycerol-3-phosphate O-acyltransferase 4)
- c-cup (calcutta cup)
- CG12056 (uncharacterized protein)
- CG15399 (uncharacterized protein)
- CG16957 (uncharacterized protein)
- CG2611 (uncharacterized protein)
- CG31139 (uncharacterized protein)
- CG32087 (uncharacterized protein)
- CG32407 (uncharacterized protein)
- CG43345 (uncharacterized protein)
- CG4789 (uncharacterized protein)
- CG7295 (uncharacterized protein)
- Pld3 (Phospholipase D family member 3)
- Rab1 (Rab1)
- Rab14 (Rab14)
- Rab18 (Rab18)
- Rab23 (Rab23)
- Rab32 (Rab32)
- Rab5 (Rab5)
- Rab6 (Rab6)
- RabX1 (RabX1)
- RabX6 (RabX6)
- sip3 (septin interacting protein 3)
- Syx13 (Syntaxin 13)
- Syx16 (Syntaxin 16)
- Syx17 (Syntaxin 17)
- Syx4 (Syntaxin 4)
- Syx6 (Syntaxin 6)
- Syx7 (Syntaxin 7)
- t-cup (tetleys-cup)
- Tango5 (Transport and Golgi organization 5)
- Trc8 (TRC8 ring finger protein)

Genes annotated directly: is active in, IBA | located in, IEA (4):
- Rab19 (Rab19)
- Rab21 (Rab21)
- Syx1A (Syntaxin 1A)
- Syx8 (Syntaxin 8)

Complexes and other annotated entities (1):
- Retromer complex: located in, NAS PMID:26172538
